Organism: Homo sapiens
Source: miEAA, NPInter precursor

microRNAs (1):
hsa-mir-320a

microRNA set: NONHSAG043672
